Organism: Homo sapiens
Source: Probes & Drugs

Targets (4):
- SCN10A (sodium voltage-gated channel alpha subunit 10): biochemical pActivity 6.8; cellular pActivity 6.8
- SCN2A (sodium voltage-gated channel alpha subunit 2): biochemical pActivity 5.46; cellular pActivity 5.46
- SCN3A (sodium voltage-gated channel alpha subunit 3): biochemical pActivity 5.46; cellular pActivity 5.46
- SCN9A (sodium voltage-gated channel alpha subunit 9): biochemical pActivity 5.46; cellular pActivity 5.46

Compound: PD191751
